# Monocytes, Peritoneum

Organism: Mus musculus
Source: singleCellBase
Tissue: Peritoneum

Markers, PMID 31959973 (2):
- Ccr2 (C-C motif chemokine receptor 2)
- Csf2r

Papers: Select autophagy genes maintain quiescence of tissue-resident macrophages and increase susceptibility to Listeria monocytogenes
